iecs
Homo sapiens, Harmonizome dataset GeneRIF Biological Term Annotations

Set type: biological term
Association: gene-biological term associations from literature-supported statements describing functions of genes
Measurement: association by literature curation

Genes (13):
KRAS FCER2 IFNL1 CD1D SYK MSI1 RIGI BRAF DEFB1 EGFR CLEC7A CAMP IFNL2
